Organism: Homo sapiens
Source: Enrichr library Rare Diseases GeneRIF ARCHS4 Predictions
Set type: genes associated with a disease
Resource: https://www.ncbi.nlm.nih.gov/gene/about-generif

Genes (200):
ACSL1, ADA2, ADAM8, ADGRE2, ADORA2A, ADPRH, AMPD3, AOAH, AP5B1, APOBR, APOL3, APOL6, AQP9, ARAP1, ARHGAP27, BCL3, C1QA, C1QC, C3AR1, C5AR1, CASP5, CCR1, CCR5, CCRL2, CD14,
CD163, CD274, CD4, CD40, CD53, CD68, CEBPB, CH507-9B2.1, CMPK2, CSF1R, CTSB, CTSH, CTSS, CTSZ, CYBA, CYBB, CYTH1, CYTH4, DHX58, DRAM1, DTX3L, EFHD2, EHD1, ELF4, ELL,
EMILIN2, EPSTI1, FCER1G, FCGRT, FGR, FLVCR2, FMNL1, FTL, GBP2, GMIP, GNAI2, GPR132, GPR84, GRAMD1A, GRN, HCK, HCLS1, HELZ2, HLA-A, HLA-B, HLA-DRB1, HLA-E, ICAM1, IFI30, IFI35,
IFIH1, IFIT3, IFNGR2, IL10RA, IL15RA, IL1RN, IL27, IL4R, IRAK2, IRF1, IRF5, IRF7, IRF9, ISG20, ITGAX, LACTB, LAP3, LAPTM5, LCP1, LCP2, LGALS9, LILRA6, LILRB1, LILRB2, LILRB3,
LILRB4, LILRB5, LITAF, LYN, MAN2B1, MAPKAPK2, MGAT1, MMP19, MOB3C, MSC, MVP, MX1, MX2, MYO1G, MYO9B, NCF1, NCF1C, NCF2, NCKAP1L, NFKB1, NFKB2, NFKBIE, NINJ1, NIPAL4, NOD2,
NPL, OAS1, OAS2, OASL, OGFR, OSCAR, PARP10, PARP12, PARP14, PFKFB3, PIK3AP1, PIK3R5, PILRA, PIM3, PLAUR, PLEKHO1, PLEKHO2, PML, PPP1R18, PRKCD, PSAP, PTPN1, PTPN6, RAB7B, RASSF5,
RELB, RHBDF2, RHOG, RNF19B, RPS6KA1, SBNO2, SECTM1, SIGLEC1, SIGLEC9, SIRPA, SLAMF1, SLAMF7, SLC15A3, SLC2A6, SLC43A2, SOCS1, SOCS3, SOD2, SPHK1, SPI1, SQOR, SRC, STAB1, STAT6, STX11,
STXBP2, SUSD6, TAP1, TCIRG1, THEMIS2, TICAM1, TLR2, TLR8, TMEM127, TNF, TNFAIP2, TNFAIP8, TNFRSF14, TNFRSF1B, TNIP1, TOM1, TRAF1, TRIM25, TYMP, TYROBP, UNC93B1, VASP, VAV1, ZC3H12A, ZNFX1

Gene set: Lupus nephritis
